Gene set: Sarin
Species: Homo sapiens
Database: Harmonizome dataset CTD Gene-Chemical Interactions
Description: A racemate composed of equal amounts of (R)- and (S)-sarin. A potent and irreversible inhibitor of acetylcholinesterase that is toxic to the nervous system and is employed as a chemical warfare agent. (Chemical Entities of Biological Interest Ontology, CHEBI_75701)
Link: http://ctdbase.org/detail.go?type=chem&acc=D012524
Set type: chemical
Association: gene-chemical associations by manual literature curation
Measurement: association by literature curation

Genes (23):
- IL1B (interleukin 1 beta)
- CHAT (choline O-acetyltransferase)
- ETS2 (ETS proto-oncogene 2, transcription factor)
- SLC18A3 (solute carrier family 18 member A3)
- TF (transferrin)
- POMC (proopiomelanocortin)
- RGN (regucalcin)
- CES1 (carboxylesterase 1)
- ALB (albumin)
- CHRM2 (cholinergic receptor muscarinic 2)
- PEPD (peptidase D)
- ACHE (acetylcholinesterase (Yt blood group))
- BCHE (butyrylcholinesterase)
- APOE (apolipoprotein E)
- PNPLA6 (patatin like domain 6, lysophospholipase)
- CAPN1 (calpain 1)
- DDC (dopa decarboxylase)
- GFAP (glial fibrillary acidic protein)
- PSEN1 (presenilin 1)
- NEFH (neurofilament heavy chain)
- PON1 (paraoxonase 1)
- CD9 (CD9 molecule)
- NFKB1 (nuclear factor kappa B subunit 1)
